Organism: Homo sapiens
Source: Enrichr library PFOCR Pathways 2023
Set type: genes read from a pathway figure of a published paper
Resource: https://pfocr.wikipathways.org/

Genes (91):
CXCL11, RIGI, GM7030, TYMP, GBP2, H2-Q1, IFIT3, TAP1, LAMP3, GM11127, CMPK2, H2-Q6, APOL8, GM15753, USP18, EIF2AK2, GM10499, EPSTI1, IL15RA, NUB1, IFIT2, STAT1, LOC102638047, IFIT1BL1, FBXO6,
PARP14, H2-Q4, H2-K1, CX3CL1, GBP3, XAF1, HLA-A, IRF7, GBP1, PML, PSME2, ISG15, WARS1, LOC677525, SP100, HLA-B, TAP2, H2-BL, GM8909, H2-Q10, MX2, GBP4, IFIT1, ETV7, IFIT1BL2,
APOL1, IFIT3B, IFI44L, APOL6, OAS3, IRF1, CXCL10, HLA-C, UBD, DTX3L, BATF2, H2-Q2, PLAAT4, HLA-F, IDO1, PSMB9, H2-Q7, JAK2, APOL2, TRIM21, PSMB10, BATF, SP110, PSMB8, GM16026,
H2-D1, MX1, IDS, PSME1, HLA-E, IFI35, PARP9, HERC6, UBE2L6, H2-T23, IFIH1, LAP3, RNF213, BST2, OAS2, H2-T-PS

Gene set: PMC7057977 F5
Study: PMC7057977
